# Large hand

Organism: Homo sapiens
Source: DisGeNET, all sources
Class: Finding

Score 0.1 to 0.3 (35):
ASNS CAV1 EZH2 FOS INSR KIT PEX1 PEX6 PPARG RPS6KA3 SDHB SDHC TAF1 KDM5C EED HERC1 AIP FIBP PIGL TMEM94 ABCC9 DEAF1 AGPAT2 POLR3A PHF8
SUZ12 PHGDH BSCL2 PSAT1 PACS1 NSD1 GPR101 SHANK3 CAVIN1 RNU4ATAC

UMLS: C0426870
